Disease: Leber Congenital Amaurosis
Species: Homo sapiens
Database: Comparative Toxicogenomics Database
Identifier: MESH:D057130

Marker or mechanism genes (8):
- CRB1 (crumbs cell polarity complex component 1): PMID 11389483
- CRX (cone-rod homeobox): PMID 9537410, 9931337
- IMPDH1 (inosine monophosphate dehydrogenase 1): PMID 16384941
- LRAT (lecithin retinol acyltransferase): PMID 19339306
- NMNAT1 (nicotinamide nucleotide adenylyltransferase 1): PMID 22842227, 22842229, 22842230, 22842231
- RPE65 (retinoid isomerohydrolase RPE65): PMID 19339306, 9326927, 9501220
- RPGRIP1 (RPGR interacting protein 1): PMID 11283794, 11528500
- SPATA7 (spermatogenesis associated 7): PMID 19268277
